# endocardial cushion development (GO:0003197)

Organism: Homo sapiens
Source: miEAA, GO Annotations indirect mature

microRNAs (72):
hsa-miR-181b-5p, hsa-miR-1-3p, hsa-miR-192-5p, hsa-miR-19a-3p, hsa-miR-106b-5p, hsa-miR-9-5p, hsa-miR-490-5p, hsa-miR-29a-3p, hsa-miR-501-5p, hsa-miR-26b-5p, hsa-miR-373-3p, hsa-miR-4704-3p, hsa-miR-27b-3p, hsa-miR-372-3p, hsa-miR-6787-3p, hsa-miR-4772-3p, hsa-miR-519d-3p, hsa-miR-129-5p, hsa-miR-152-3p, hsa-miR-200b-3p, hsa-miR-181d-5p, hsa-miR-200c-3p, hsa-miR-302b-5p, hsa-miR-511-3p, hsa-miR-17-5p,
hsa-miR-20b-5p, hsa-miR-6800-3p, hsa-miR-7-5p, hsa-miR-92b-3p, hsa-let-7i-5p, hsa-miR-302c-3p, hsa-miR-32-5p, hsa-miR-6736-3p, hsa-miR-4716-5p, hsa-miR-135b-5p, hsa-miR-371a-3p, hsa-miR-31-5p, hsa-miR-103a-2-5p, hsa-miR-93-5p, hsa-miR-19b-3p, hsa-miR-181a-5p, hsa-let-7c-3p, hsa-miR-493-3p, hsa-miR-93-3p, hsa-miR-1304-3p, hsa-miR-4676-3p, hsa-miR-302d-5p, hsa-miR-100-3p, hsa-miR-3177-5p, hsa-miR-130a-3p,
hsa-miR-27a-3p, hsa-miR-452-5p, hsa-miR-550b-3p, hsa-miR-92a-3p, hsa-miR-135a-5p, hsa-miR-548c-3p, hsa-miR-100-5p, hsa-miR-29a-5p, hsa-miR-335-5p, hsa-miR-128-3p, hsa-miR-153-3p, hsa-miR-20a-5p, hsa-miR-6890-3p, hsa-miR-892c-3p, hsa-miR-346, hsa-miR-3615, hsa-miR-4693-5p, hsa-miR-181c-5p, hsa-miR-34a-5p, hsa-miR-215-5p, hsa-miR-21-5p, hsa-miR-125b-1-3p
